RP11-311D14.1
Homo sapiens, miEAA, NPInter mature

microRNAs (3):
- hsa-miR-892c-3p
- hsa-miR-33b-3p
- hsa-miR-217-5p
